Organism: Caenorhabditis elegans
Source: WormEnrichr library GO Molecular Function AutoRIF
Set type: genes linked to the term through PubMed papers that mention both

Genes (62):
alkb-8, atf-7, bli-1, brap-2, brc-1, brd-1, C38C3.7, C45B2.2, C53H9.2, clec-70, col-138, col-38, col-49, col-63, cosa-1, daf-16, div-1, dpy-28, elt-1, elt-3, F26F2.3, glod-4, hbl-1, hsf-1, hsp-16.2,
hsp-70, htp-3, K08C9.7, lig-4, lin-29, lin-41, mab-10, mab-3, mtl-2, nfyb-1, nhr-247, nhr-25, nsy-1, pmk-1, pri-1, pri-2, rad-51, rml-5, rol-6, sek-1, sir-2.1, skn-1, smo-1, spe-42, spe-9,
srlf-34, srr-6, sta-2, sup-26, syp-3, ugt-22, vep-1, W09C3.4, wago-4, wapl-1, Y47G6A.18, Y47G6A.19

Set: double-stranded DNA binding (GO:0003690)
